GO term: endodermal digestive tract morphogenesis
Species: Homo sapiens
Database: Gene Ontology annotations
Description: The process in which the anatomical structures of the endodermal digestive tract are generated and organized. The endodermal digestive tract includes those portions of the digestive tract that are derived from endoderm.
Identifier: GO:0061031
Parent terms: is a digestive tract morphogenesis
Aspect: biological process
Evidence codes: IEA electronic annotation; ISS sequence or structural similarity

Genes annotated directly (2):
- SOX17 (SRY-box transcription factor 17): involved in, ISS; IEA
- ID2 (inhibitor of DNA binding 2): involved in, ISS; IEA
